microRNA set: regulation of immunoglobulin production (GO:0002637)
Species: Mus musculus
Database: miEAA, GO Annotations indirect mature

microRNAs (20):
mmu-miR-146a-3p mmu-miR-15a-5p mmu-miR-146a-5p mmu-miR-124-3p mmu-miR-144-3p mmu-miR-298-5p mmu-miR-210-3p mmu-miR-16-5p mmu-miR-669b-5p mmu-miR-136-5p mmu-miR-873a-5p mmu-miR-296-3p mmu-miR-19a-3p mmu-miR-125b-5p mmu-miR-125a-5p mmu-miR-351-5p mmu-miR-129-5p mmu-miR-5101 mmu-miR-29b-3p mmu-miR-23a-3p
